Organism: Homo sapiens
Source: Harmonizome
SNP-phenotype association p-values curated from published GWAS

PSCA, ABO (Duodenal ulcer; Adding UMLS CUI for Curling Ulcer C0013295. (Human Disease Ontology, DOID_1724))
MCC (Brain cytoarchitecture)
KIF16B, SLC12A2, FGF12, CDKAL1 (Ileal carcinoids)
PLA2G6, NID1 (Cutaneous nevi; disease cluster belonging to disease group other (Genetic Association Database))
ITGA4, RPN1, IRF8, ACKR2, PTGR1 (Monocyte count; quantification of monocytes in the blood (Experimental Factor Ontology, EFO_0005091))
INTS7, FBLN1, LINC00333, GPM6A, BRWD1, WSCD2 (Temperament (bipolar disorder))
PSMB8, CFH, TSBP1, HORMAD2 (Nephropathy; A urinary system disease that is located_in the kidney. (Human Disease Ontology, DOID_557))
DLG2 (Chronic periodontitis)
PARD3B (Knee osteoarthritis)
DSCAM, LOC158435, DMD, CREB5, AGPAT4 (Anxiety in major depressive disorder)
LINC01149, POU5F1, PSORS1C1 (Stevens-Johnson syndrome and toxic epidermal necrolysis (SJS-TEN))
PTPRD, RNF115 (Epilepsy (remission after treatment))
MACROD2, AMPD1, TAF1C, PARD3B, PPP2R5C (Autism; An autism spectrum disorder that is characterized by symptoms across all three symptom domains (communication, social, restricted repetitive interests and behaviors), delayed language development, and symptom onset prior to age 3 years. (Human Disease Ontology, DOID_12849))
ADCY5, GIPR, GCKR, VPS13C, TCF7L2 (Two-hour glucose challenge; disease cluster belonging to disease group metabolic (Genetic Association Database))
VKORC1, CYP2C9, STX4, CYP4F2, CACNA1C, CDHR3 (Warfarin maintenance dose; disease cluster belonging to disease group pharmacogenomic (Genetic Association Database))
USP10, LINC00189, DCC (Response to mTOR inhibitor (everolimus))
PIP5K1B, FHIT, EXOC2, INHBA-AS1, PVALB (Pit-and-Fissure caries)
LINGO1, SLC1A2 (Essential tremor; A movement disorder that causes involuntary tremors, especially in the hands. It occurs alone without other neurological signs and symptoms. (Human Disease Ontology, DOID_4990))
DOT1L, MCF2L, DUS4L, COG5, SUPT3H, FTO (Osteoarthritis; An arthritis that has_material_basis_in worn out cartilage located_in joint. (Human Disease Ontology, DOID_8398))
IL33R, LPP (Allergic sensitization)
PELI1 (Allergic dermatitis (nickel))
HERC2, NPLOC4, TTC3 (Eye color traits)
GRIP1 (Suicidal ideation in depression or bipolar disorder)
HCG9, ACOXL (IgA nephropathy; A glomerulonephritis characterized by build up of IgA antibody in the glomerulus. (Human Disease Ontology, DOID_2986))
ALLC, ELK3, KIAA0825 (Response to inhaled corticosteroid treatment in asthma (percentage change of FEV1))
HLA-DQA1, PLA2R1 (Nephropathy (idiopathic membranous))
LOC101927025, GPR83, LOC728730 (Response to angiotensin II receptor blocker therapy (opposite direction w/ diuretic therapy))
FBXL7 (Asthma (corticosteroid response))
DPP6, CCDC192, MAPRE1 (Attention deficit hyperactivity disorder (hyperactivity-impulsivity symptoms))
ATP6V1B2, SP4, GRM7, MKLN1, LINC00578 (Major depressive disorder (broad); disease cluster belonging to disease group psych (Genetic Association Database))

Collection: GWAS Catalog SNP-Phenotype Associations
